# alx1

Organism: Danio rerio
Source: FishEnrichr library GO Biological Process 2018
Set type: genes annotated to a Gene Ontology biological process

Genes (53):
zfhx3b, ascl1a, runx2b, ahr2, nfe2, etv4, kdm8, blm, cebp1, zfhx4, acta1a, lhx1a, si:ch211-166g5, pbx4, si:ch73-299h12, yy1a, ss18, ptf1a, prrx1b, zbtb7b, phf19, si:dkey-210j14, tbx5a, pym1, wbp2nl,
phf8, zgc:173577, ghrh, thraa, si:dkeyp-68b7, alcama, hnf1ba, phf1, ss18l2, si:dkey-29b11, upf3a, sfr1, l1camb, znf711, spi1b, roraa, acta2, kmt5aa, smad5, dazl, kiss1rb, upf3b, sox32, si:ch211-260e23, mtf2,
hnf1bb, wnt11, otx5
